Disease: autosomal recessive limb-girdle muscular dystrophy type 2F
Species: Danio rerio
Database: Alliance of Genome Resources disease annotations
Description: An autosomal recessive limb-girdle muscular dystrophy that has material basis in mutation in the sarcoglycan-delta gene (SGCD).
Identifier: DOID:0110280
Synonyms: autosomal recessive limb-girdle muscular dystrophy 6; DELTA-SARCOGLYCANOPATHY; LGMD2F; LGMDR6; limb-girdle muscular dystrophy 2F; limb-girdle muscular dystrophy due to delta-sarcoglycan deficiency
Parent terms: is a autosomal recessive limb-girdle muscular dystrophy
Evidence codes: IEA electronic annotation; TAS traceable author statement

Associated genes (1):
- sgcd (sarcoglycan, delta (dystrophin-associated glycoprotein)): implicated, TAS (ia401) PMID:37628888 | implicated via orthology, IEA based on SGCD (Hsa), Sgcd (Mmu)
